# TG(22:5(4Z,7Z,10Z,13Z,16Z)/15:0/22:5(7Z,10Z,13Z,16Z,19Z))

Organism: Homo sapiens
Source: Harmonizome dataset HMDB Metabolites of Enzymes
Set type: metabolite
Association: protein-metabolite associations by manual literature curation
Measurement: association by literature curation

Genes (34):
LIPF, PNLIPRP1, PNPLA4, LIPE, PNLIP, PLB1, MTTP, PNLIPRP2, APOE, CPT2, CD36, APOB, MOGAT3, APOA4, CEL, MOGAT2, MGLL, DGAT2, MOGAT1, APOA5, LIPG, CPT1A, CES1, PNPLA3, DGAT1,
LIPC, CETP, P4HB, LIPA, APOA1, APOC3, LPL, CPT1B, SLC27A1

Link: http://www.hmdb.ca/metabolites/HMDB54922
